SLC34A2
Homo sapiens, miEAA, miRTarBase mature

microRNAs (3):
hsa-miR-26b-5p, hsa-miR-335-5p, hsa-miR-939-5p
